# Enterochromaffin cells

Organism: Mus musculus
Source: PanglaoDB
Organ: GI tract
Germ layer: Endoderm

Canonical markers (12):
Adgrg4, Adm, Afp, Crh, Fgf1, Gjb1, Lmx1a, Piezo2, Reg4, Slc18a1, Tph1, Trpa1
